Organism: Mus musculus
Source: miEAA, miRTarBase mature

microRNAs (1):
mmu-miR-129-5p

microRNA set: Ncoa1
